# T cell, Esophagus

Organism: Homo sapiens
Source: CellMarker 2.0
Tissue: Esophagus
Condition: normal

Marker genes (1):
- TRBC2 (T cell receptor beta constant 2): experiment (PMID 34389613)

Cell Ontology: CL:0000084
Papers: Clonally expanded, GPR15-expressing pathogenic effector T H 6 cell are associated with eosinophilic esophagitis. Science immunology 2021 (PMID 34389613)
